early phagosome (GO:0032009)
Caenorhabditis elegans, WormEnrichr library GO Cellular Component AutoRIF

Set type: genes linked to the term through PubMed papers that mention both

Genes (31):
- unc-51 (Serine/threonine-protein kinase unc-51)
- epg-8 (MRG domain-containing protein)
- smf-1 (NRAMP-like transporter smf-1)
- vps-34 (Phosphatidylinositol 3-kinase catalytic subunit type 3)
- rab-7 (Ras-related protein Rab-7a)
- rme-4 (UDENN domain-containing protein)
- rab-5 (small monomeric GTPase)
- tbc-10 (Rab-GAP TBC domain-containing protein)
- vps-41 (Vacuolar protein sorting-associated protein 41 homolog)
- lgg-1 (Protein lgg-1)
- ced-1 (Cell death abnormality protein 1)
- lgg-2 (Protein lgg;Protein lgg-2)
- smf-3 (NRAMP-like transporter smf-3)
- snx-1 (PX domain-containing protein)
- lst-4 (PX domain-containing protein;Sorting nexin lst-4)
- rab-35 (Ras-related protein Rab-35)
- arl-8 (ADP-ribosylation factor-like protein 8B)
- ced-5 (Dedicator of cytokinesis protein 1)
- atg-18 (Autophagy-related protein 18)
- lmp-1 (LAMP family protein lmp-1)
- epg-6 (Ectopic P granules protein 6)
- flcn-1 (Folliculin;Folliculin DENN domain-containing protein;UDENN FLCN/SMCR8-type domain-containing protein)
- vps-39 (CNH domain-containing protein;Vacuolar protein sorting-associated protein 39 homolog)
- mtm-3 (Phosphatidylinositol-3,5-bisphosphate 3-phosphatase MTMR3)
- atg-2 (Autophagy-related protein 2)
- dyn-1 (Dynamin)
- ced-2 (Cell death abnormality protein 2;SH3 domain-containing protein)
- unc-108 (Ras-related protein Rab-2)
- smf-2 (NRAMP-like transporter smf-2)
- epg-5 (Ectopic P granules protein 5)
- snx-6 (PX domain-containing protein;Sorting nexin/Vps5-like C-terminal domain-containing protein)
